intrinsic apoptotic signaling pathway in response to nitrosative stress
Canis lupus familiaris, Gene Ontology annotations

The series of molecular signals in which an intracellular signal is conveyed to trigger the apoptotic death of a cell. The pathway is induced in response to nitrosative stress; a state often resulting from exposure to high levels of nitric oxide (NO) or the highly reactive oxidant peroxynitrite, which is produced following interaction of NO with superoxide anions.

Identifier: GO:1990442
Synonyms: nitrosative stress-induced intrinsic apoptotic signaling pathway
Parent terms: is a cellular response to nitrosative stress; is a intrinsic apoptotic signaling pathway
Aspect: biological process
Evidence codes: IEA electronic annotation

Genes annotated directly (1):
- DDIT3 (DNA damage inducible transcript 3): involved in, IEA
